dihydrolipoamide dehydrogenase deficiency
Xenopus laevis, Alliance of Genome Resources disease annotations

A maple syrup urine disease characterized biochemically by a combined deficiency of the branched-chain alpha-keto acid dehydrogenase complex (BCKDC), pyruvate dehydrogenase complex (PDC), and alpha-ketoglutarate dehydrogenase complex (KGDC) and that has material basis in homozygous or compound heterozygous mutation in the DLD gene on chromosome 7q31.

Identifier: DOID:0061204
Synonyms: Congenital Infantile Lactic Acidosis due to LAD Deficiency; DLDD; DLD deficiency; DLD-RELATED DISORDER; E3 Deficiency; Lipoamide Dehydrogenase Deficiency, Lactic Acidosis due to
Parent terms: is a autosomal recessive disease; is a Congenital Infantile Lactic Acidosis; is a maple syrup urine disease
Evidence codes: IEA electronic annotation

Associated genes (2):
- dld.S (dihydrolipoamide dehydrogenase S homeolog): implicated via orthology, IEA based on DLD (Hsa)
- dld.L (dihydrolipoamide dehydrogenase L homeolog): implicated via orthology, IEA based on DLD (Hsa)
